Organism: Homo sapiens
Source: Harmonizome dataset GeneSigDB Published Gene Signatures
Set type: PubMedID
Association: gene-PubMedID associations by PubMedID of publication reporting gene signature
Measurement: association by data aggregation

Genes (137):
- ACSM3 (acyl-CoA synthetase medium chain family member 3)
- AKAP17A (A-kinase anchoring protein 17A)
- AMMECR1 (AMMECR nuclear protein 1)
- AP1S2 (adaptor related protein complex 1 subunit sigma 2)
- ARHGEF19 (Rho guanine nucleotide exchange factor 19)
- ARMC9 (armadillo repeat containing 9)
- ASMTL (acetylserotonin O-methyltransferase like)
- ATP5IF1 (ATP synthase inhibitory factor subunit 1)
- ATP6V1C1 (ATPase H+ transporting V1 subunit C1)
- ATP8B3 (ATPase phospholipid transporting 8B3)
- BMAL1 (basic helix-loop-helix ARNT like 1)
- BPNT2 (3'(2'), 5'-bisphosphate nucleotidase 2)
- CA2 (carbonic anhydrase 2)
- CCN3 (cellular communication network factor 3)
- CD24P4 (CD24 molecule pseudogene 4)
- CDC42EP4 (CDC42 effector protein 4)
- CHCHD7 (coiled-coil-helix-coiled-coil-helix domain containing 7)
- CHD7 (chromodomain helicase DNA binding protein 7)
- COL6A1 (collagen type VI alpha 1 chain)
- COL6A3 (collagen type VI alpha 3 chain)
- CRACD (capping protein inhibiting regulator of actin dynamics)
- CRYBG1 (crystallin beta-gamma domain containing 1)
- CTDSP2 (CTD small phosphatase 2)
- CTHRC1 (collagen triple helix repeat containing 1)
- CYP24A1 (cytochrome P450 family 24 subfamily A member 1)
- DCLK1 (doublecortin like kinase 1)
- DKK1 (dickkopf Wnt signaling pathway inhibitor 1)
- DSC2 (desmocollin 2)
- DUS4L (dihydrouridine synthase 4 like)
- EFNA4 (ephrin A4)
- EMC2 (ER membrane protein complex subunit 2)
- FBXO6 (F-box protein 6)
- FOXO1 (forkhead box O1)
- GCHFR (GTP cyclohydrolase I feedback regulator)
- GEM (GTP binding protein overexpressed in skeletal muscle)
- GEMIN8 (gem nuclear organelle associated protein 8)
- GGH (gamma-glutamyl hydrolase)
- GLIS3 (GLIS family zinc finger 3)
- GPM6A (glycoprotein M6A)
- GPR87 (G protein-coupled receptor 87)
- GRHL2 (grainyhead like transcription factor 2)
- HCFC2 (host cell factor C2)
- HOXB8 (homeobox B8)
- ITPR1 (inositol 1,4,5-trisphosphate receptor type 1)
- JADE1 (jade family PHD finger 1)
- KBTBD11 (kelch repeat and BTB domain containing 11)
- KCTD15 (potassium channel tetramerization domain containing 15)
- KIAA1671 (KIAA1671)
- KLHL7 (kelch like family member 7)
- KRT23 (keratin 23)
- LACTB2 (lactamase beta 2)
- LAMA5 (laminin subunit alpha 5)
- LOXL2 (lysyl oxidase like 2)
- LOXL4 (lysyl oxidase like 4)
- LRATD2 (LRAT domain containing 2)
- LYN (LYN proto-oncogene, Src family tyrosine kinase)
- MAL2 (mal, T cell differentiation protein 2)
- MAMDC2 (MAM domain containing 2)
- MAN1A1 (mannosidase alpha class 1A member 1)
- MAP4K4 (mitogen-activated protein kinase kinase kinase kinase 4)
- MARCKS (myristoylated alanine rich protein kinase C substrate)
- MBD2 (methyl-CpG binding domain protein 2)
- MECOM (MDS1 and EVI1 complex locus)
- MID1 (midline 1)
- MITF (melanocyte inducing transcription factor)
- MOCOS (molybdenum cofactor sulfurase)
- MROH1 (maestro heat like repeat family member 1)
- MSX1 (msh homeobox 1)
- MTFR1 (mitochondrial fission regulator 1)
- NABP1 (nucleic acid binding protein 1)
- NFE2L3 (NFE2 like bZIP transcription factor 3)
- NLRP4 (NLR family pyrin domain containing 4)
- OSR2 (odd-skipped related transciption factor 2)
- OVOL1 (ovo like transcriptional repressor 1)
- PABIR2 (PABIR family member 2)
- PARP8 (poly(ADP-ribose) polymerase family member 8)
- PCGF2 (polycomb group ring finger 2)
- PDGFC (platelet derived growth factor C)
- PDLIM5 (PDZ and LIM domain 5)
- PEG10 (paternally expressed 10)
- PHLDB2 (pleckstrin homology like domain family B member 2)
- PPP1R16A (protein phosphatase 1 regulatory subunit 16A)
- PRKX (protein kinase cAMP-dependent X-linked catalytic subunit)
- PUDP (pseudouridine 5'-phosphatase)
- RAB2A (RAB2A, member RAS oncogene family)
- RAB38 (RAB38, member RAS oncogene family)
- RBCK1 (RANBP2-type and C3HC4-type zinc finger containing 1)
- RBIS (ribosomal biogenesis factor)
- RBM47 (RNA binding motif protein 47)
- RBMS1 (RNA binding motif single stranded interacting protein 1)
- RCBTB2 (RCC1 and BTB domain containing protein 2)
- RIPK2 (receptor interacting serine/threonine kinase 2)
- RPS6KA2 (ribosomal protein S6 kinase A2)
- S100A14 (S100 calcium binding protein A14)
- SAV1 (salvador family WW domain containing protein 1)
- SDCBP (syndecan binding protein)
- SDR16C5 (short chain dehydrogenase/reductase family 16C member 5)
- SEC24A (SEC24 homolog A, COPII component)
- SEMA3A (semaphorin 3A)
- SERPINE1 (serpin family E member 1)
- SHROOM3 (shroom family member 3)
- SIN3A (SIN3 transcription regulator family member A)
- SLC16A14 (solute carrier family 16 member 14)
- SLC16A6 (solute carrier family 16 member 6)
- SLC2A3 (solute carrier family 2 member 3)
- SLC30A1 (solute carrier family 30 member 1)
- SLC39A4 (solute carrier family 39 member 4)
- SLC68A1 (solute carrier family 68 member 1)
- SMARCA2 (SWI/SNF related BAF chromatin remodeling complex subunit ATPase 2)
- SPATA20 (spermatogenesis associated 20)
- SPTLC1 (serine palmitoyltransferase long chain base subunit 1)
- STXBP6 (syntaxin binding protein 6)
- SUSD2 (sushi domain containing 2)
- SYBU (syntabulin)
- SYK (spleen associated tyrosine kinase)
- TACC2 (transforming acidic coiled-coil containing protein 2)
- TBC1D31 (TBC1 domain family member 31)
- TBCCD1 (TBCC domain containing 1)
- TBL1XR1 (TBL1X/Y related 1)
- TEAD3 (TEA domain transcription factor 3)
- THBS1 (thrombospondin 1)
- TLE1 (TLE family member 1, transcriptional corepressor)
- TM7SF2 (transmembrane 7 superfamily member 2)
- TPM2 (tropomyosin 2)
- TRAPPC2 (trafficking protein particle complex subunit 2)
- TSFM (Ts translation elongation factor, mitochondrial)
- UBALD2 (UBA like domain containing 2)
- UNK (unk zinc finger)
- UPP1 (uridine phosphorylase 1)
- UQCRB (ubiquinol-cytochrome c reductase binding protein)
- VDR (vitamin D receptor)
- VIRMA (vir like m6A methyltransferase associated)
- VSNL1 (visinin like 1)
- WDR33 (WD repeat domain 33)
- XYLT2 (xylosyltransferase 2)
- ZBED2 (zinc finger BED-type containing 2)
- ZFYVE28 (zinc finger FYVE-type containing 28)

Gene list: 20077526-TableS5
Study: PMID:20077526
Link: http://genesigdb.org/genesigdb/signaturedetail.jsp?signatureId=20077526-TableS5
